# spermatogenic failure 53

Organism: Drosophila melanogaster
Source: Alliance of Genome Resources disease annotations
Evidence codes: IEA electronic annotation

A spermatogenic failure characterized by infertility resulting from absence of oocyte activation and ultrastructural abnormalities of the sperm head that has material basis in homozygous or compound heterozygous mutation in the ACTL9 gene on chromosome 19p13.2.

Associated genes (1):
- Arp53D (Actin-related protein 53D): implicated via orthology, IEA based on ACTL9 (Hsa)

Identifier: DOID:0112279
Synonyms: SPGF53
Parent terms: is a autosomal recessive disease; is a spermatogenic failure
